TUBD1 (Homo sapiens): relations recorded in curated interaction databases

TUBD1 interacts with ACTR3B (BioGRID) [PMID 33961781]; APEX1 (BioGRID) [PMID 28986522]; ATP6V0A1 (BioGRID) [PMID 33961781]; ATP6V0A2 (BioGRID) [PMID 33961781]; CCT2 (BioGRID) [PMID 33961781, 35271311]; CCT3 (IntAct/BioGRID) [PMID 28514442, 33961781]; CCT4 (BioGRID) [PMID 35271311]; CCT5 (BioGRID) [PMID 33961781]; CCT6B (BioGRID) [PMID 33961781]; CCT7 (IntAct/BioGRID) [PMID 28514442, 33961781, 35271311]; FGL1 (IntAct/BioGRID) [PMID 26186194, 28514442, 33961781]; FLOT1 (BioGRID) [PMID 33961781]; FLOT2 (BioGRID) [PMID 33961781]; HNF4A (BIND) [PMID 14988562]; LAMTOR1 (BioGRID) [PMID 33961781]; LAMTOR2 (BioGRID) [PMID 33961781]; LYN (BioGRID) [PMID 33961781]; PDCL3 (BioGRID) [PMID 33961781]; PRKCA (BioGRID) [PMID 33961781]; SLFN11 (BioGRID) [PMID 33536335]; SMPDL3B (BioGRID) [PMID 33961781]; SOCS6 (BioGRID) [PMID 12052866]; TMEM63B (BioGRID) [PMID 33961781]; TOP1 (BioGRID) [PMID 12549820]; TUBE1 (IntAct/BioGRID) [PMID 28514442, 33961781].
TUBD1 interacts with TULP3 (BioGRID) [PMID 33187986]; YES1 (BioGRID) [PMID 33961781].